EDARADD
Homo sapiens, miEAA, miRTarBase mature

microRNAs (20):
hsa-miR-378a-3p, hsa-miR-1307-3p, hsa-miR-4639-5p, hsa-miR-4772-3p, hsa-miR-103a-2-5p, hsa-miR-18a-3p, hsa-miR-3182, hsa-miR-3686, hsa-miR-1304-3p, hsa-miR-4437, hsa-miR-552-3p, hsa-miR-4436a, hsa-miR-6838-3p, hsa-miR-4638-5p, hsa-miR-4674, hsa-miR-764, hsa-miR-4284, hsa-miR-5000-3p, hsa-miR-6741-3p, hsa-miR-6890-3p
